Organism: Schizosaccharomyces pombe
Source: PomBase single-locus phenotype annotations

Genes whose perturbation gives this phenotype (24):
- chp1 (heterochromatin (HP1) family chromodomain protein Chp1): chp1-W44G (amino_acid_mutation, Not assayed or wild type, Chromatin immunoprecipitation experiment) PMID:15475954
- pcf1 (histone H3-H4 chaperone, CAF assembly factor (CAF-1) complex subunit A Pcf1): pcf1delta (deletion, Chromatin immunoprecipitation experiment) PMID:18761674
- prp10 (U2 snRNP-associated protein SF3B1): prp10-1 (amino_acid_mutation, Not assayed or wild type, reporter gene assay) PMID:18948543
- csn2 (COP9/signalosome complex subunit Csn2): csn2delta (deletion, Co-immunoprecipitation experiment) PMID:25274039
- saf5 (protein saf5): saf5delta (deletion, Co-immunoprecipitation experiment) PMID:25274039
- tri1 (CAF1 family ribonuclease): tri1delta (deletion, Chromatin immunoprecipitation experiment) PMID:24095277
- cdc20 (DNA polymerase epsilon catalytic subunit Cdc20): cdc20-deltaNterm (unknown, Chromatin immunoprecipitation experiment) PMID:21725325; cdc20-P7 (unknown, Chromatin immunoprecipitation experiment) PMID:21725325
- pac1 (double-strand-specific ribonuclease Pac1): pac1-A342T (amino_acid_mutation, Not assayed or wild type, Chromatin immunoprecipitation experiment) PMID:42420319
- cut3 (condensin complex SMC subunit Smc4): cut3-477 (amino_acid_mutation, Not assayed or wild type, Chromatin immunoprecipitation experiment) PMID:26832414
- rbm10 (RNA-binding protein): rbm10delta (deletion, Chromatin immunoprecipitation experiment) PMID:33468217
- rik1 (CLRC ubiquitin ligase complex WD repeat protein Rik1): rik1-304 (unknown, Not assayed or wild type, Western blot assay) PMID:11283354; rik1delta (deletion, Chromatin immunoprecipitation experiment) PMID:15372076
- asf1 (histone H3-H4 chaperone Asf1): asf1-1 (amino_acid_mutation, Not assayed or wild type, Chromatin immunoprecipitation experiment) PMID:21211723
- rdp1 (RNA-directed RNA polymerase (RDRC) Rdp1): rdp1-D903A (amino_acid_mutation, Not assayed or wild type, Western blot assay) PMID:15615848; rdp1delta (deletion, Chromatin immunoprecipitation experiment) PMID:12193640
- csn1 (COP9/signalosome complex subunit Csn1): csn1delta (deletion, Co-immunoprecipitation experiment) PMID:25274039
- rhp6 (ubiquitin-conjugating enzyme E2 2): rhp6+ (wild_type, Overexpression, Co-immunoprecipitation experiment) PMID:12417737
- sir2 (histone deacetylase, Sirtuin family, NAD-dependent Sir2): sir2delta (deletion, reporter gene assay) PMID:12867036
- smd3 (Sm snRNP core protein Smd3): smd3delta (deletion, Co-immunoprecipitation experiment) PMID:25274039
- ago1 (argonaute): ago1delta (deletion, Chromatin immunoprecipitation experiment) PMID:12193640
- clr3 (class 2 histone deacetylase Clr3): clr3-375 (unknown, Not assayed or wild type, Western blot assay) PMID:11283354
- dcr1 (dicer): dcr1delta (deletion, Chromatin immunoprecipitation experiment) PMID:24095277; dcr1delta (deletion, Chromatin immunoprecipitation experiment) PMID:12193640; dcr1delta (deletion, reporter gene assay) PMID:18948543
- cwf10 (GTPase Cwf10): cwf10-1 (amino_acid_mutation, Not assayed or wild type, reporter gene assay) PMID:18948543
- clr4 (histone lysine H3-K9 methyltransferase (Suv39) Clr4): clr4-G378S (amino_acid_mutation, Not assayed or wild type, Western blot assay) PMID:11283354; clr4-G486D (amino_acid_mutation, Not assayed or wild type, Western blot assay) PMID:11283354; clr4-W31G (amino_acid_mutation, Not assayed or wild type, Western blot assay) PMID:11283354; 5 more
- sde2 (splicing regulator Sde2): sde2delta (deletion, Co-immunoprecipitation experiment) PMID:25274039
- saf1 (splicing-associated factor Saf1): saf1delta (deletion, Co-immunoprecipitation experiment) PMID:25274039

Phenotype: decreased histone H3-K9 methylation at centromere outer repeat during vegetative growth
A cellular process phenotype observed in the vegetative growth phase of the life cycle in which methylation of lysine at position 9 of histone H3 in centromere outer repeat regions occurs to a lower extent than normal.
Identifier: FYPO:0003096
Synonyms: decreased histone H3 K9 methylation at centromere outer repeat during vegetative growth; decreased histone H3-K9 methylation at centromere otr during vegetative growth; decreased histone H3-K9 methylation at centromeric outer repeat during vegetative growth; decreased histone H3K9me at centromere outer repeat during vegetative growth; decreased histone lysine H3 K9 methylation at centromere outer repeat during vegetative growth; reduced histone H3-K9 methylation at centromere outer repeat during vegetative growth
Parent terms: is a decreased histone H3-K9 methylation during vegetative growth; is a abnormal histone methylation at centromere during vegetative growth
